Organism: Mus musculus
Source: Rat Genome Database disease ontology annotations
Evidence codes: IMP mutant phenotype; ISO sequence orthology

Genes annotated directly (11):
- Abcg2 (ATP binding cassette subfamily G member 2 (Junior blood group)): ISO PMID:21640380
- Birc5 (baculoviral IAP repeat-containing 5): ISO from CTD PMID:16166298
- Ezh2 (enhancer of zeste 2 polycomb repressive complex 2 subunit): ISO PMID:24056718
- Gata1 (GATA binding protein 1): ISO from ClinVar PMID:16783379
- Gfi1b (growth factor independent 1B): ISO PMID:17156408
- Jak3 (Janus kinase 3): ISO PMID:16843266
- Mrtfa (myocardin related transcription factor A): ISO PMID:11431691
- Pramex1 (PRAME like, X-linked 1): ISO PMID:15180862
- Runx1 (runt related transcription factor 1): onset, IMP PMID:15856017
- Sncb (synuclein, beta): ISO PMID:21264917
- Trp53 (transformation related protein 53): ISO from ClinVar PMID:11370630

Genes annotated directly: ISO from ClinVar (5):
Mdga1, mt-Nd6, Pcf11, Rasal3, Slc9a2

Further genes annotated to more specific terms (9):
- Ctcf (CCCTC-binding factor)
- Dcaf7 (DDB1 and CUL4 associated factor 7)
- Epor (erythropoietin receptor)
- Jak1 (Janus kinase 1)
- Kansl1 (KAT8 regulatory NSL complex subunit 1)
- Nras (Nras proto-oncogene, GTPase)
- Rad21 (RAD21 cohesin complex component)
- Setd2 (SET domain containing 2)
- Stag2 (STAG2 cohesin complex component)

Disease: acute megakaryocytic leukemia
An acute myeloid leukemia that derives from blood-forming tissue in which megakaryocytes proliferate in the bone marrow and circulate in the blood in large numbers.
Identifier: DOID:8761
Synonyms: acute megakaryoblastic leukaemia, FAB M7; acute megakaryoblastic leukemia; acute megakaryoblastic leukemia, FAB M7; acute megakaryoblastic leukemias; Acute Megakaryocytic Leukemias; acute myeloid leukemia, M7
Parent terms: is a acute myeloid leukemia
Child terms with annotated genes: childhood acute megakaryoblastic leukemia (2); myeloid leukemia associated with Down Syndrome (10)
